Organism: Homo sapiens
Source: Gene Ontology annotations
Aspect: biological process
Evidence codes: NAS non-traceable author statement

Genes annotated directly (1):
- IL13 (interleukin 13): involved in, NAS PMID:20539013

GO term: positive regulation of lung goblet cell differentiation
Any process that activates or increases the frequency, rate or extent of lung goblet cell differentiation.
Identifier: GO:1901251
Synonyms: positive regulation of pulmonary goblet cell differentiation; up regulation of lung goblet cell differentiation; up regulation of pulmonary goblet cell differentiation; up-regulation of lung goblet cell differentiation; up-regulation of pulmonary goblet cell differentiation; upregulation of lung goblet cell differentiation
Parent terms: is a positive regulation of epithelial cell differentiation; is a positive regulation of multicellular organismal process; is a regulation of lung goblet cell differentiation
Regulates: positively regulates lung goblet cell differentiation
